# GOBP_REGULATION_OF_PROTEIN_SERINE_THREONINE_KINASE_ACTIVITY

Organism: Mus musculus
Source: MSigDB 2026.2.Mm, GO biological process

regulation of protein serine/threonine kinase activity

Members (175):
Map3k1, Pdcd10, Cemip, Ilk, Spry1, Cdkn1b, Csk, Sash1, Rgs14, Dab2, Ager, Hgs, Wnt5a, Sirt1, Stil, Tsg101, Cdk5rap1, Adcy10, Fcer1a, Tsc2, Rasgrp1, Men1, Irgm2, Nppa, Spry2,
Map4k2, Casp3, Inca1, Ptprc, Pik3r6, Cdkn2a, Cripto, Spry4, Fzd8, Kat2b, Tab1, Vangl2, Zeb2, Hipk3, Pdgfb, Nox4, Map3k7, Wee2, Aida, Bccip, Hmga2, Maged1, Gadd45a, Trib3, Lats2,
Tfap4, Adipoq, Pdcd4, Ajuba, Lime1, Gsk3b, Mst1r, Sfrp1, Arhgef5, Tpd52l1, Fzd5, Map2k2, Tiam1, Ptpn22, Dusp10, Ksr1, Ip6k2, Sfn, Inppl1, Nf1, Map3k10, Apc, Fgd2, Dusp7, Cdk12,
Fbxo7, Gab1, Fgf18, Psmd10, Hmgcr, Ptpn6, Cdkn2c, Lats1, Pdgfrb, Nolc1, Fgfr1, Tead1, Pim1, Fzd4, Src, Dnaja1, Map3k5, Ptpn5, Ltf, Blm, Fgf2, Fem1a, Map2k6, Ceacam1, Etaa1,
Pik3cg, Trib1, Fgd4, Psen1, Cd300a, Syk, Rhoa, Pycard, Prkcd, Pik3r5, Ezh2, Cdk5rap3, Map2k1, Agt, Syap1, C1qtnf9, Magi3, Mettl13, Stk38, Il1b, Dtnbp1, Il1rn, Tirap, Kit, Higd1a,
Mapk8ip3, Ror2, Irgm1, Akap13, Cdk5rap2, Sfrp2, Uvrag, Mapk7, Pkia, Htr2a, Cib1, Nek10, Trib2, Cdkn1a, Ighe, Map3k11, Kras, Erbb2, Trp73, Tlr6, Sfrp5, Cav1, Flt1, Paqr3, Mapk8ip1,
Rapgef2, Spdye4a, Spdya, Spatc1l, Axin1, Hsp90ab1, Fgf1, P2rx7, Mst1, Map3k4, Cdc6, Gpr39, Ptk2b, Kitl, Igtp, Ptpn1, Nup62, Lyn, Traf2, Pkib, Tnf, Ptprj, Ccny, Taok3, Iqgap1

Exact source: GO:0071900
